Gene set: GOMF_VOLTAGE_GATED_SODIUM_CHANNEL_ACTIVITY
Species: Mus musculus
Database: MSigDB 2026.2.Mm, GO molecular function
Description: voltage-gated sodium channel activity
Exact source: GO:0005248

Members (24):
Scn4a, Cacna1i, Hcn4, Scn5a, Hcn1, Scn1a, Pkd2, Scn10a, Cacna1g, Scn3a, Hcn3, Tpcn1, Scn8a, Nalcn, Scn9a, Scn7a, Scn4b, Scn11a, Scn2a, Scn2b, Hcn2, Tmem43, Scn3b, Cacna1h
